Organism: Mus musculus
Source: Mouse Genome Informatics, Mammalian Phenotype annotations of single-gene genotypes

Genes whose perturbation gives this phenotype (1):
- Slc22a1 (solute carrier family 22 (organic cation transporter), member 1): Slc22a1<tm1Ahs>/Slc22a1<tm1Ahs> PMID:11463829

Phenotype: abnormal urine organic cation level
any change in the amount of organic cations in the urine
Identifier: MP:0006273
Synonyms: abnormal kidney organic cation excretion; abnormal renal organic cation secretion
Parent terms: is a abnormal ion homeostasis; is a abnormal urine homeostasis
